pH-gated monoatomic ion channel activity
Macaca mulatta, Gene Ontology annotations

Enables the transmembrane transfer of an inorganic ion by a channel that opens in response to a change in proton concentration (pH).

Identifier: GO:0160128
Synonyms: proton-gated ion channel activity
Parent terms: is a ligand-gated monoatomic ion channel activity
Child terms with annotated genes: pH-gated chloride channel activity (2); pH-gated sodium channel activity (2)
Aspect: molecular function
Evidence codes: IBA biological aspect of ancestor; IEA electronic annotation

Genes annotated directly (1):
- ZACN (zinc activated ion channel): enables, IBA; IEA

Genes annotated directly: enables, IEA (4):
- ASIC1 (acid sensing ion channel subunit 1)
- ASIC3 (acid sensing ion channel subunit 3)
- PKD1L3 (polycystin 1 like 3, transient receptor potential channel interacting)
- PKD2L1 (polycystin 2 like 1, transient receptor potential cation channel)

Further genes annotated to more specific terms (3):
- AQP6 (aquaporin 6)
- ASIC2 (acid sensing ion channel subunit 2)
- PACC1 (proton activated chloride channel 1)
